MAP4K family (GCK-I subfamily) (MAP4K)
Homo sapiens, HGNC gene groups

The mitogen-activated kinase kinase kinase kinases (MAP4Ks) are split across two subfamilies. The GCK-I subfamily of Ste20 kinases comprises four MAP4Ks that activate the JNK/SAPK pathway. References: PMID:19399514.

Identifier: HGNC group 3776
Parent terms: subgroup of Mitogen-activated protein kinase kinase kinase kinases (MAP4K)

Members (4):
MAP4K1, MAP4K2, MAP4K3, MAP4K5
